Gene set: MP_DECREASED_COMMON_LYMPHOCYTE_PROGENITOR_CELL_NUMBER
Species: Mus musculus
Database: MSigDB 2026.2.Mm, Mammalian Phenotype Ontology
Description: reduced number of a progenitor cell committed to the lymphoid lineage
Exact source: MP:0013893

Members (6):
Lmbr1l Ociad1 Pdia6 Satb1 Snrnp40 Zfp292
